Mouse Motor Cortex-cluster-Vip+ Serpinf1+ GABAergic Neuron 3
Mus musculus, Enrichr library Azimuth 2023

Set type: marker genes of a cell type
Resource: https://azimuth.hubmapconsortium.org/

Genes (9):
Adarb2, Arhgef37, Cacna1a, Drd2, Limch1, Serpinf1, Sv2c, Synpr, Vip
